Disease: intermediate spinal muscular atrophy
Species: Danio rerio
Database: Alliance of Genome Resources disease annotations
Description: A childhood spinal muscular atrophy that is characterized by progressive muscular weakness and respiratory failure, develops in children between the ages of 6 and 12 months and drastically reduces length of life, and has material basis in mutations in the SMN1 or SMN2 genes that are required for the survival of motor neurons.
Identifier: DOID:0050530
Synonyms: SMA2; SMA II; spinal muscular atrophy 2; spinal muscular atrophy, infantile chronic form; spinal muscular atrophy, intermediate type; spinal muscular atrophy, type 2
Parent terms: is a autosomal recessive disease; is a childhood spinal muscular atrophy
Evidence codes: IEA electronic annotation

Associated genes (1):
- smn1 (survival of motor neuron 1, telomeric): implicated via orthology, IEA based on SMN1 (Hsa), Smn (Dme)
